# Paracoccidioidomycosis

Organism: Homo sapiens
Source: Enrichr library Rare Diseases GeneRIF ARCHS4 Predictions
Set type: genes associated with a disease
Resource: https://www.ncbi.nlm.nih.gov/gene/about-generif

Genes (200):
CYBB, UNC93B1, ACSL1, CD53, GPR84, PLAUR, LILRA3, CD274, TCIRG1, GMIP, IL10RA, IFIH1, GPSM3, MSC, SLAMF1, AOAH, ADAM8, NFKB1, FPR2, TNIP1, IGSF6, APOBR, SLAMF7, FCGRT, LCP2,
ISG20, HCK, PTGS2, LILRB3, PFKFB3, SBNO2, AQP9, CD4, LACTB, STX11, SLC2A6, SQOR, TICAM1, NFKB2, ADGRE2, ARHGAP30, BCL2A1, MX2, FMNL1, LYN, CD48, PTPRE, IRAK2, EPSTI1, IL17RA,
CEBPB, NPL, TRIM22, SLC15A3, CASP5, DOCK2, PIM3, HLA-DPB1, CASP4, PLEKHO2, LILRB4, ICAM1, TYMP, TRIM25, CLEC4E, NOD2, CTSZ, ZC3H12A, TAP1, SOD2, CSF2RB, MPEG1, LY96, ELF4, ADA2,
DHX58, TLR1, SOCS1, IFI30, IL15RA, LILRB2, NCF1C, NINJ1, AMPD3, SUSD6, SIGLEC9, MGAT1, HCLS1, BCL3, NCF2, LGALS9, ITGAX, SECTM1, NFKBIE, TNFAIP2, EHD1, MYO1G, PIK3R5, GRAMD1A, PARP14,
IFI35, HLA-A, HELZ2, SMAP2, TRAF1, VASP, SOCS3, IL1RN, FGR, CD83, TREM1, CD40, IRF5, MMP19, FCGR2C, C5AR1, ZNFX1, VAV1, TFEC, HLA-E, CYTH4, IRF1, ARRB2, NCF1, EMILIN2,
RNF19B, SAMSN1, GBP1, NAMPT, LRRC25, APOL6, SIGLEC1, CD68, RELB, DTX3L, LILRA6, OASL, PLEKHO1, SPI1, OSCAR, WIPF1, IL6R, CMPK2, HCAR2, DRAM1, TNFRSF14, HLA-DRB1, LAPTM5, PIK3AP1, LCP1,
ARAP1, C3AR1, TNFRSF1B, HLA-B, TYROBP, CXCL3, CCR5, CTSS, RNF149, TNF, LITAF, MAN2B1, GPR132, PILRA, TNFAIP8, CCR1, IRF9, MAP3K8, SLC43A2, CASP1, BACH1, OAS1, IL1B, PPP1R18, LILRB1,
RASSF5, PLEK, CD86, APOL3, TLR2, CYTH1, SIRPA, GBP2, ARHGAP25, FCER1G, IFNGR2, MYO9B, IL27, NCF1B, CCRL2, PRKCD, PTAFR, TLR8, ADORA2A, RHOG, NCKAP1L, TBXAS1, EVI2B, DDX60L, THEMIS2
